autosomal recessive intellectual developmental disorder 14
Saccharomyces cerevisiae S288C, Alliance of Genome Resources disease annotations

An autosomal recessive intellectual developmental disorder that has material basis in homozygous mutation in the TECR gene on chromosome 19p13.

Identifier: DOID:0081188
Synonyms: INTELLECTUAL DISABILITY, AUTOSOMAL RECESSIVE 14; mental retardation, autosomal recessive 14; MRT14; TECR-RELATED CONDITION
Parent terms: is a autosomal recessive intellectual developmental disorder
Evidence codes: IEA electronic annotation

Associated genes (1):
- TSC13 (trans-2-enoyl-CoA reductase (NADPH) TSC13): implicated via orthology, IEA based on TECR (Hsa)
